microRNA set: centromere complex assembly
Species: Homo sapiens
Database: miEAA, miRPathDB GO Biological process mature

microRNAs (4):
hsa-miR-192-5p hsa-miR-193b-3p hsa-miR-215-5p hsa-miR-221-3p
